Gene list: NCIH2228
Species: Homo sapiens
Database: Harmonizome dataset CCLE Cell Line Gene Expression Profiles
Description: disease: adenocarcinoma; non-small cell lung cancer (Cell Line Ontology, CLO_0008067)
Set type: cell line
Association: gene-cell line associations by differential expression of gene across cell lines
Measurement: gene expression by microarray

High expression (125):
GLB1L3, IDO1, TRPC3, L3HYPDH, FAM120B, ADGRF1, NGEF, LOC100506476, PCYT1A, TEX36, TBC1D2, EFCAB11, IDNK, IL27RA, AFAP1-AS1, HHIPL2, C16orf89, KEAP1, CCNB1, NMRAL1, GALNT10, PTGR1, VPS35L, ZNF319, SPATA9,
LOC100506797, EPHX1, TOR1A, EID3, PCBD2, SMIM15, IDO2, FAM120A, SNORD114-3, LRRC4, NUBP1, COMMD10, TRMO, RNF216, CINP, SPATA45, SMIM43, MTRES1, PPP2R2B, ASPH, UBE2H, PLIN3, ARSD, SLCO6A1, OSGIN1,
DMGDH, HINT1, ALDH3A1, TBXAS1, SLC35F3, WDR53, PSMA3, ATP9B, BEND6, PAWR, GCNT1, CLDN11, SHOC1, LOC100506314, IBSP, HYLS1, SQSTM1, ZNF214, ANKRD29, KDM4D, NCF2, RNF135, TIMM9, C2, DGLUCY,
PGR, GLS, TDO2, ISCA2, CYP1B1-AS1, BHMT2, RAB27B, STK17A, BLID, KRTAP4-1, NME5, CBR1, NQO1, SLC41A2, LAMA3, NFIC, MRPL14, BMAL1, GRIN2A, GALNT18, SMIM7, STK32A, LETM2, CDKL1, RPL13P5,
NQO2, DNAJC25, DPY19L1, FMO5, SLC67A1-AS, CEP20, UBC, BHMT, SLC30A1, C6orf52, PSMB1, SPDL1, CSF2RA, GPR135, TLR5, DUSP1, MRPL22, MEG3, GLG1, AHNAK2, TALDO1, HACL2, ALK, CCDC7, LOC100505664

Low expression (325):
ERP44, IL2RB, NOX3, ACER1, LY86-AS1, HIC2, UBE2C, RMST, TRIM58, FRY-AS1, EIF2S2, CD3G, CBARP, KDM6B, ZSWIM7, GOT1L1, HBD, MAPT-AS1, CXorf65, UTS2, C3orf62, CETN1, KDM4A, IGHV3-73, CNGA4,
MS4A12, LACRT, SRY, BRD1, OPRPN, TIGIT, CD37, COG5, LINC00474, ZSCAN25, MTMR3, ITSN2, DRD3, TTC41P, NOL10, SSX5, PDIA6, EIF2B4, GRM3, LSMEM1, TLNRD1, HOXA-AS3, BUD23, ADA2, UBN2,
TRPC4, AMBN, PYHIN1, YPEL4, RBM15B, KCNH2, PARD6G, PDGFRA, SPANXA2-OT1, TMEM60, PPP1CB, WDR88, AKAP9, VPS36, PFKFB4, ABRA, ZNF805, ZNF804B, KRT76, SYN1, CLDN20, PUM2, KRTAP9-3, BRD7P3, C1orf87,
LY6G6D, C6orf58, PRL, ASIC1, APOA2, EAF1, LOC100506526, ZKSCAN1, PPY2P, OR8G2P, NCOR1, FAM181A, SPINK2, SNRK, NPY, SST, BUD31, ANKRD46, RBM48, SGSM2, DNASE2B, ADCYAP1R1, PEX1, KAAG1, SIM1,
SS18L1, SVOP, SLC35F1, ZZEF1, TAF1B, CHRNE, PPP1R1A, STX16, TAB1, CALY, CX3CR1, KBTBD12, ADAMTS9, ATAD2B, LOC285423, JPH4, GMNC, TDRD5, LOC284632, DRC2, MPPE1, CCBE1, SESN1, SYNPO2L, AGBL5,
HEXA-AS1, DDX1, TRAPPC14, ZNF8, DUSP21, CLDN16, DSCAML1, TERT, KRIT1, CLIC5, MUC15, OR5L2, BPGM, KCND1, KLF14, ZNF560, MEIOC, EPPIN, C1orf94, SLC4A1AP, TTLL13, HIRA, LINC02915, RHOXF1, ING3,
ATP6V0D2, RNF217-AS1, LOC100652931, ZNF587, DMRT1, PITPNB, OR52D1, RPRD1B, LINC00687, SETD5, SPRR2C, CLEC4G, CABP1, PIWIL2, LOC730236, MUCL3, CNTD1, RNASEH1, LINC00410, ITPRID1, AUTS2, KCNC1, RNF114, PRRT2, SEL1L2,
ZNF70, ADCY5, BRSK1, LOC100506016, TEK, IL33R, LOC100130815, PRDM2, RSPH4A, SRPK2, FGF14, TAAR5, ASXL2, SPAM1, SND1, GABRQ, C9orf163, DEFA5, IMMP2L, PLXDC1, GTPBP10, VPS50, ENTREP3, RHO, GGA1,
RAPGEFL1, RSBN1L, TSPAN32, ZSCAN21, HCN1, LYSMD4, PDAP1, GRAP2, SMCR8, CD209, OLFM4, MAPK8, PMPCB, LAMB4, WDCP, LRWD1, EWSR1, ADCY10, DKK4, LINC02860, ATP13A5, MTA2, SCGB1D2, LOC442028, AGO1,
TRMT61B, ZNF621, C1orf52, NUP205, CPNE9, COL28A1, MYH1, ARHGAP4, TRO, DAB1, WNT16, AMER1, C20orf203, RBM28, ZSCAN10, UBE2U, CLCA1, DENND6A, SF3B6, SDF2L1, TYW3, TLR7, KCNH5, HRH3, PITPNA,
MTNR1B, OR1F1, CA10, ATP13A4, ZNHIT1, TTC28-AS1, SLC22A2, KLB, IL22RA2, CNPY1, HOXB13, LOC100506107, BAZ1B, BRPF1, ZNF74, LOC100129620, WFDC9, VGLL4, QARS, KRT6B, NBEAL2, GNG13, ZNF394, LGR5, NCBP1,
TTC23L, RUNDC3B, HPS4, CCDC174, MRGPRG-AS1, ZNF641, ADRA1A, FCRL3, FBXO39, NEFH, RB1, FTHL17, BEST3, BET1, ZNF3, KRT31, CNOT4, GID8, PRNT, SERPINB10, DFFB, CLEC3A, SLC5A6, SPESP1, DLD,
TRBV7-3, HJV, HIGD1A, SELENOK, CABIN1, ILDR1, ZIM3, DNAJC27, SEMA3D, GYPB, MIEF1, MYRFL, PRR14L, NATD1, KCNJ1, ARIH2, BICRA, PAXBP1-AS1, SECISBP2, BACH2, MMP20, LGALS2, AFM, LRRC75A, PDXP
